Cell type: Cardiomyocyte progenitor cell, Myocardium
Species: Homo sapiens
Database: CellMarker 2.0
Cell Ontology: CL:0000513
Papers: SSEA-4+ CD34- cells in the adult human heart show the molecular characteristics of a novel cardiomyocyte progenitor population. Cells, tissues, organs 2014 (PMID 25171543)
Tissue: Myocardium
Condition: normal

Marker genes (2):
- CD34 (CD34 molecule): experiment (PMID 25171543)
- SSEA-4: experiment (PMID 25171543)
